neuroblast
Caenorhabditis elegans, WormBase anatomy annotations

A blast cell from which a neuron develops.

Identifier: WBbt:0008594
Parent terms: is a blast cell

Genes expressed here (29):
- ani-1 (Anillin-like protein 1): WBPaper00044157
- ceh-57 (Homeobox domain-containing protein): WBPaper00046864
- cnd-1 (Neurogenic differentiation factor 1): WBPaper00004409
- dgn-1 (Dystroglycan 1): WBPaper00027321
- efn-2 (Ephrin RBD domain-containing protein): WBPaper00003865
- egl-20 (Protein Wnt): WBPaper00055028
- egl-5 (Homeobox protein egl-5): WBPaper00031910
- fozi-1 (Formin-homology and zinc finger domains protein 1): uncertain, WBPaper00028855
- gpn-1 (GlyPicaN): WBPaper00027618
- ham-1 (Stork-head box protein ham-1): partial, WBPaper00002607
- kal-1 (WAP-type 'four-disulfide core): WBPaper00005138; WBPaper00005236
- mnp-1 (Matrix non-peptidase homolog 1): WBPaper00031840
- nck-1 (NCK (Non-Catalytic region of tyrosine Kinase) adaptor protein family): WBPaper00038275
- nhr-25 (Nuclear hormone receptor family member nhr-25): WBPaper00044288
- nhr-67 (Nuclear hormone receptor family member nhr-67): WBPaper00035106
- plx-2 (Plexin-2): WBPaper00029396
- ref-2 (Zinc finger transcription factor ref-2): WBPaper00033076
- sax-3 (Protein sax-3): WBPaper00026680; WBPaper00053739
- sdn-1 (Syndecan;putative syndecan): WBPaper00027618
- sem-2 (Transcription factor sem-2): partial, WBPaper00047042
- sox-2 (HMG box domain-containing protein;Transcription factor sox-2): partial, WBPaper00047042
- swan-1 (WD_REPEATS_REGION domain-containing protein): WBPaper00028497
- ulp-2 (Ubiquitin-like protease 2;Ubiquitin-like protease family profile domain-containing protein): WBPaper00048594
- unc-33 (Amidohydrolase-related domain-containing protein;Protein unc-33): WBPaper00004727
- unc-39 (Homeobox protein unc-39): WBPaper00024327
- unc-40 (Netrin receptor unc-40): WBPaper00002571
- vab-1 (Ephrin receptor 1): WBPaper00003020
- vab-15 (Homeobox protein vab-15): WBPaper00051514
- vab-2 (Ephrin RBD domain-containing protein): WBPaper00003843

Genes expressed here: WBPaper00049309 (4):
hmp-1, ect-2, nmy-2, hmr-1
